increased retina apoptosis
Mus musculus, Mouse Genome Informatics, Mammalian Phenotype annotations of single-gene genotypes

increase in the number of cells in the retina undergoing programmed cell death

Identifier: MP:0030005
Synonyms: increased retinal apoptosis
Parent terms: is a increased apoptosis; is a abnormal retina apoptosis

Genes whose perturbation gives this phenotype (44):
- Pdgfrb (platelet derived growth factor receptor, beta polypeptide): Pdgfrb<redeye>/Pdgfrb<redeye> PMID:23633653
- Adrb2 (adrenergic receptor, beta 2): Adrb2<tm1Bkk>/Adrb2<tm1Bkk> PMID:23894672
- Nr2e3 (nuclear receptor subfamily 2, group E, member 3): Nr2e3<rd7>/Nr2e3<rd7> PMID:18763016
- Lamb2 (laminin, beta 2): Lamb2<tm1Jrs>/Lamb2<tm1Jrs> PMID:10531444
- Optn (optineurin): Optn<em1Hyua>/Optn<em1Hyua> PMID:33723228
- Hsp90aa1 (heat shock protein 90, alpha (cytosolic), class A member 1): Hsp90aa1<Tg(Tyr)2396BOve>/Hsp90aa1<Tg(Tyr)2396BOve> PMID:31408169
- Fzd5 (frizzled class receptor 5): Fzd5<tm1Mmt>/Fzd5<tm1Mmt> PMID:18489003
- Kidins220 (kinase D-interacting substrate 220): Kidins220<tm1.2Fces>/Kidins220<tm1.2Fces> PMID:22048155
- Neurod1 (neurogenic differentiation 1): Neurod1<tm1Jle>/Neurod1<tm1Jle> PMID:15105417
- Sema4a (sema domain, immunoglobulin domain (Ig), transmembrane domain (TM) and short cytoplasmic domain, (semaphorin) 4A): Sema4a<tm1Kik>/Sema4a<tm1Kik> PMID:17409257; Sema4a<tm3.1Akum>/Sema4a<tm3.1Akum> PMID:23360997
- Bmpr1b (bone morphogenetic protein receptor, type 1B): Bmpr1b<tm1Kml>/Bmpr1b<tm1Kml> PMID:12654290
- Cngb3 (cyclic nucleotide gated channel beta 3): Cngb3<tm1Dgen>/Cngb3<tm1Dgen> PMID:19767295
- Fam161a (family with sequence similarity 161, member A): Fam161a<Gt(462E7)Cmhd>/Fam161a<Gt(462E7)Cmhd> PMID:24833722
- Ercc1 (excision repair cross-complementing rodent repair deficiency, complementation group 1): Ercc1<tm1Jhjh>/Ercc1<tm2Jhjh> PMID:22257940
- Stk38 (serine/threonine kinase 38): Stk38<em1Flca>/Stk38<em1Flca> PMID:30135513; Stk38<em2Flca>/Stk38<em2Flca> PMID:30135513
- Gpr75 (G protein-coupled receptor 75): Gpr75<tm1(KOMP)Vlcg>/Gpr75<tm1(KOMP)Vlcg> PMID:37840219
- Stk38l (serine/threonine kinase 38 like): Stk38l<tm1b(KOMP)Wtsi>/Stk38l<tm1b(KOMP)Wtsi> PMID:30135513
- Xrcc5 (X-ray repair complementing 5): Xrcc5<tm1Dbr>/Xrcc5<tm1Dbr> PMID:14642570
- Mertk (MER proto-oncogene tyrosine kinase): Mertk<nmf12>/Mertk<nmf12> PMID:21436282
- Foxn4 (forkhead box N4): Foxn4<tm1Xia>/Foxn4<tm1Xia> PMID:15363391
- Atoh7 (atonal bHLH transcription factor 7): Atoh7<tm1(Neurod1)Whk>/Atoh7<tm2(Neurod4)Whk> PMID:18787067; Atoh7<tm1Gan>/Atoh7<tm1(Neurod1)Whk> PMID:18787067; Atoh7<tm1Gan>/Atoh7<tm1Gan> PMID:18321480
- Syne2 (spectrin repeat containing, nuclear envelope 2): Syne2<cpfl8>/Syne2<cpfl8> PMID:26066746
- Kcnv2 (potassium channel, subfamily V, member 2): Kcnv2<tm1.2(KOMP)Wtsi>/Kcnv2<tm1.2(KOMP)Wtsi> PMID:30820446
- Cacna1f (calcium channel, voltage-dependent, alpha 1F subunit): Cacna1f<tm1.2Sdie>/Cacna1f<tm1.2Sdie> PMID:24466230; Cacna1f<tm1.2Sdie>/Y PMID:24466230
- Atp1b2 (ATPase, Na+/K+ transporting, beta 2 polypeptide): Atp1b2<tm1(Atp1b1)Mtg>/Atp1b2<tm1(Atp1b1)Mtg> PMID:9801359
- Hcar1 (hydrocarboxylic acid receptor 1): Hcar1<tm1Lex>/Hcar1<tm1Lex> PMID:31220454
- Epg5 (ectopic P-granules 5 autophagy tethering factor): Epg5<tm1Ygz>/Epg5<tm1Ygz> PMID:27715390
- Fasl (Fas ligand): Fasl<tm2.1Bksa>/Fasl<tm2.1Bksa> PMID:21479271
- Bhlhe23 (basic helix-loop-helix family, member e23): Bhlhe23<tm1Dbra>/Bhlhe23<tm1Dbra> PMID:15363390
- Cerkl (ceramide kinase-like): Cerkl<tm1.1Geno>/Cerkl<tm1.1Geno> PMID:22549043
- Pou4f2 (POU domain, class 4, transcription factor 2): Pou4f2<tm1(ALPP)Whk>/Pou4f2<tm2Whk> PMID:15647317
- Prph2 (peripherin 2): Prph2<tm1Nmc>/Prph2<tm1Nmc> PMID:11978760; Prph2<Nmf193>/Prph2<+> PMID:18763016
- Ins2 (insulin II): Ins2<Akita>/Ins2<+> PMID:15914643
- Fos (Fos proto-oncogene, AP-1 transcription factor subunit): Fos<tm2(Fosl1)Wag>/Fos<tm2(Fosl1)Wag> PMID:11069886; Fos<tm1Wag>/Fos<tm2(Fosl1)Wag> PMID:11069886
- Tub (TUB bipartite transcription factor): Tub<tm1Rok>/Tub<tm1Rok> PMID:10629044
- Sdccag8 (serologically defined colon cancer antigen 8): Sdccag8<em1Lji>/Sdccag8<em1Lji> PMID:35503560; Sdccag8<em2Lji>/Sdccag8<em2Lji> PMID:35503560
- Map3k1 (mitogen-activated protein kinase kinase kinase 1): Map3k1<tm1Yxia>/Map3k1<tm1Yxia> PMID:21862560
- Rho (rhodopsin): Rho<R3>/Rho<R3> PMID:19741247; Rho<Tvrm4>/Rho<+> PMID:20207741; Rho<tm1.1(RHO*)Akgr>/Rho<tm1.1(RHO*)Akgr> PMID:23940033; 1 more
- Uchl3 (ubiquitin carboxyl-terminal esterase L3 (ubiquitin thiolesterase)): Uchl3<tm1Tilg>/Uchl3<tm1Tilg> PMID:16816367
- Asrgl1 (asparaginase like 1): Asrgl1<em1Xjz>/Asrgl1<em1Xjz> PMID:35118070
- Msi1 (musashi RNA-binding protein 1): Msi1<tm1Okn>/Msi1<tm1Okn> PMID:18662689
- C3ar1 (complement component 3a receptor 1): C3ar1<tm1Cge>/C3ar1<tm1Cge> PMID:23074214
- Slc4a3 (solute carrier family 4 (anion exchanger), member 3): Slc4a3<tm1Ges>/Slc4a3<tm1Ges> PMID:17786210
- Tulp1 (TUB like protein 1): Tulp1<tm1Pjn>/Tulp1<tm1Pjn> PMID:10607826
